Organism: Drosophila melanogaster
Source: Gene Ontology annotations
Aspect: molecular function
Evidence codes: IBA biological aspect of ancestor; IEA electronic annotation; TAS traceable author statement

Genes annotated directly (1):
- LysRS (Lysyl-tRNA synthetase): enables, TAS PMID:26761199; IEA; IBA

GO term: lysine-tRNA ligase activity
Catalysis of the reaction: ATP + L-lysine + tRNA(Lys) = AMP + diphosphate + L-lysyl-tRNA(Lys).
Identifier: GO:0004824
Synonyms: lysyl-tRNA synthetase activity
Parent terms: is a aminoacyl-tRNA ligase activity
